Set: elementary body
Species: Homo sapiens
Database: Harmonizome dataset TISSUES Text-mining Tissue Protein Expression Evidence Scores
Description: The infectious form of chlamydiaceae. Infection occurs when the small, rigid-walled extracellular form (elementary body) enters the cell and changes into a larger, thin-walled form (initial body) that divides by fission. The daughter cells thus formed reorganize and condense to become elementary bodies that then infect other cells. The organisms are parasites of humans and other vertebrates, capable of producing a variety of diseases. They have also been found in arthropods. The family contains the genus Chlamydia. (BRENDA Tissue and Enzyme Source Ontology, BTO_0000377)
Set type: tissue
Association: protein-tissue associations from automated text-mining of biomedical literature
Measurement: association by text-mining

Genes (70):
- ESCO2 (establishment of sister chromatid cohesion N-acetyltransferase 2)
- HSPD1 (heat shock protein family D (Hsp60) member 1)
- CD79A (CD79a molecule)
- NARS2 (asparaginyl-tRNA synthetase 2, mitochondrial)
- CPN1 (carboxypeptidase N subunit 1)
- CLPB (ClpB family mitochondrial disaggregase)
- ALLC (allantoicase)
- TSFM (Ts translation elongation factor, mitochondrial)
- OVGP1 (oviductal glycoprotein 1)
- SPMIP8 (sperm microtubule inner protein 8)
- ANXA3 (annexin A3)
- HTRA1 (HtrA serine peptidase 1)
- CKAP2 (cytoskeleton associated protein 2)
- MCHR1 (melanin concentrating hormone receptor 1)
- SLC44A2 (solute carrier family 44 member 2 (CTL2 blood group))
- CCNDBP1 (cyclin D1 binding protein 1)
- DRAM1 (DNA damage regulated autophagy modulator 1)
- CDS2 (CDP-diacylglycerol synthase 2)
- POMP (proteasome maturation protein)
- SNAPIN (SNAP associated protein)
- NARS1 (asparaginyl-tRNA synthetase 1)
- CDSN (corneodesmosin)
- LYVE1 (lymphatic vessel endothelial hyaluronan receptor 1)
- AHNAK (AHNAK nucleoprotein)
- CALU (calumenin)
- DCTN2 (dynactin subunit 2)
- IFT122 (intraflagellar transport 122)
- CLPP (caseinolytic mitochondrial matrix peptidase proteolytic subunit)
- CDIPT (CDP-diacylglycerol--inositol 3-phosphatidyltransferase)
- EPS8 (EGFR pathway substrate 8, signaling adaptor)
- PHB2 (prohibitin 2)
- SEPTIN9 (septin 9)
- MRC1 (mannose receptor C-type 1)
- TLR4 (toll like receptor 4)
- IDO1 (indoleamine 2,3-dioxygenase 1)
- GRAP2 (GRB2 related adaptor protein 2)
- CD4 (CD4 molecule)
- SAG (S-antigen visual arrestin)
- RBSN (rabenosyn, RAB effector)
- VAV2 (vav guanine nucleotide exchange factor 2)
- TXNDC9 (thioredoxin domain containing 9)
- HSPE1 (heat shock protein family E (Hsp10) member 1)
- CPEB1 (cytoplasmic polyadenylation element binding protein 1)
- LPO (lactoperoxidase)
- RNASEH2A (ribonuclease H2 subunit A)
- SPARC (secreted protein acidic and cysteine rich)
- FTL (ferritin light chain)
- FTH1 (ferritin heavy chain 1)
- LYZ (lysozyme)
- UROD (uroporphyrinogen decarboxylase)
- CLPS (colipase)
- IGHV3-30 (immunoglobulin heavy variable 3-30)
- TLR6 (toll like receptor 6)
- MSH2 (mutS homolog 2)
- SEPTIN5 (septin 5)
- DCTN1 (dynactin subunit 1)
- AZU1 (azurocidin 1)
- TLR2 (toll like receptor 2)
- ZP3 (zona pellucida glycoprotein 3)
- SOS1 (SOS Ras/Rac guanine nucleotide exchange factor 1)
- NDUFA5 (NADH:ubiquinone oxidoreductase subunit A5)
- CRK (CRK proto-oncogene, adaptor protein)
- HSPA4 (heat shock protein family A (Hsp70) member 4)
- NOS2 (nitric oxide synthase 2)
- SFTPD (surfactant protein D)
- FDX1 (ferredoxin 1)
- DAO (D-amino acid oxidase)
- CARD17P (caspase recruitment domain family member 17, pseudogene)
- MMUT (methylmalonyl-CoA mutase)
- TNFRSF18 (TNF receptor superfamily member 18)
